Gene set: Polycythemia
Species: Homo sapiens
Database: Harmonizome dataset HuGE Navigator Gene-Phenotype Associations
Set type: phenotype
Association: gene-phenotype associations by automated GWAS curation
Measurement: genetic association by text-mining

Genes (12):
NOS3, AGT, AGTR1, VHL, MTHFR, JAK2, HIF1A, F5, EPAS1, AGTR2, ACE, F2
